Gene set: PMC3255547-supp 007401 DMM007401TableS6.xls-EWS-FLI1 signatures-Unnamed 4 FLI1
Species: Homo sapiens
Database: Enrichr library Rummagene transcription factors
Study: PMC3255547
Set type: gene sets mined from supplementary tables of open-access papers
Resource: https://rummagene.com/

Genes (287):
SETBP1, KIF13B, PEG10, TRIO, SEC24D, MTSS1, PEA15, SPOCK2, CRMP1, ADORA1, TDO2, CKLF, PBXIP1, RCAN1, FGF9, SPHK1, NFASC, IRF9, MAP7, TTLL7, TNC, APBB2, STMN2, CASK, NEFL,
PLK2, ATP1B1, FOXM1, SRPX2, COL11A1, ARNT2, MAPK1, OAT, GATAD1, GAP43, LMO1, LYN, PROS1, NEDD4L, PLXND1, DUSP10, NMNAT2, SFXN3, PGF, DLGAP4, FRMPD1, PTPN12, MYT1, IFI27L1, MAST2,
IL13RA2, MXD4, NT5E, FGF7, OLFML2B, MRPS6, NFKB1, NFIL3, IFI27, DKK3, SPRY2, GULP1, NUCB2, EMP1, TLN2, RHOBTB3, LPCAT4, MED21, AK1, S100A10, TRAM2, NR3C1, SYT11, N4BP2L1, FAM3C,
CCL2, AHDC1, KIAA0408, THBS2, APC2, PPIC, LAMA5, SYNM, DDC, AP3B2, AKAP6, FLNC, SNX4, CSRP2, CAMTA1, FBN1, MEIS2, GAB4, FRMD4B, DCLK1, INA, NEFM, PLAU, COL6A1, SLC31A2,
UCHL1, NPC2, MMD, SATB1, ISL1, CNTN1, BCL7B, ARHGAP29, ASS1, SPRY1, ATP2B2, PTGS2, IL4R, YPEL1, VEGFC, NCAM1, PTH1R, PLAAT3, ELAVL4, ADGRB3, CEBPD, KIF5C, HEG1, COL1A2, RBMS1,
TNFRSF1A, ITGA7, SH3GLB1, NR2F6, SERINC3, FARP1, ACSL1, SFRP1, P4HA2, LOXL2, SRPX, CDH15, PDLIM4, SNAI2, CDK2AP2, RNFT2, RUNDC3A, CAST, HEBP2, XBP1, IGFBP6, SEC61G, PMP22, GPC1, SYNPO,
CALU, NDRG4, PDE2A, L1CAM, HOXB2, MAP2, LRRC17, LRRC8B, S100A6, RGS5, CAMK2G, COL3A1, RIN3, GLS, SP100, TPM1, TLE1, CTSL, MARCKS, SCPEP1, ZFP36L2, MGAT2, TGFB2, NCALD, TSPOAP1,
NEK7, MEF2D, PPP1R3C, NRBP1, KLF4, TAGLN3, CHST3, SEC23A, CA12, DENND5A, IL6ST, MANBA, GOLT1B, PALLD, ECM1, BTG1, MYO6, NOL3, SGMS1, TSPAN7, CD44, PLS3, DRAP1, RIMS3, NGF,
CFI, GATA3, CXCL12, BCAR3, EHD3, IGFBP3, GPX3, PLAUR, BHLHE40, MVP, GALNT1, ELOVL1, STBD1, MGLL, COL6A3, TSPAN4, RUSC2, ADM, TROAP, CHRNA3, TGFBI, COL5A2, AKT3, ITGA5, CRYAB,
PAPSS2, MTCL1, UGCG, FOSL2, RAI14, MDK, CST3, DAG1, RTN1, LIF, CTSV, C1S, ARFGAP3, RNF144A, ADCY9, CREB3L2, ABLIM1, GAB2, ZNF423, LOX, DCTD, PTPRN, BMP7, PPIB, PTGES,
IFI27L2, BMP1, CDC42EP2, ELAVL2, LARGE1, S100A2, TFPI2, PLEKHA6, CADPS, SHB, CHN1, TRAFD1, CAV3, SAT1, CDKN1C, CDC25B, MYOG, COL6A2, SCHIP1, HSPA13, NCOA1, DKK1, AKAP12, CCN1, PPID,
ID1, MYOF, BLVRA, RNASET2, GBF1, PIR, TH, ADAM19, FYN, SPARC, PTGS1, IL1B
